Disease: mucosulfatidosis
Species: Homo sapiens
Database: Alliance of Genome Resources disease annotations
Description: A sphingolipidosis that is characterized by leukodystrophy, ichthyosis, skeletal abnormalities and shortened life expectancy and has material basis in mutation in the SUMF1 gene that results in deficiency in multiple sulfatase enzymes.
Identifier: DOID:0050441
Synonyms: juvenile sulfatidoses; juvenile sulfatidosis; MSD; multiple sulfatase deficiencies; multiple sulfatase deficiency; multiple sulfatase deficiency disease
Parent terms: is a autosomal recessive disease; is a sphingolipidosis; is a Sulfatidosis
Evidence codes: IAGP association of genotype and phenotype; IEA electronic annotation

Associated genes (1):
- SUMF1 (sulfatase modifying factor 1): implicated, IAGP | implicated via orthology, IEA based on Sumf1 (Mmu)
